ZNF683 (zinc finger protein 683)
Homo sapiens, ChEA3 tissue library, urinary

Content: genes co-expressed with the factor in samples of this tissue

Co-expressed genes (300):
TNFRSF17, AL354828.2, CRTAM, RP5-1024G6.9, CYTH4, TPSB2, RP1-296G17.3, RAB4B, CD37, CASP8, LY6G5C, MS4A2, PRXL2C, GMFG, NCR1, TLR7, HYPK, NLRC3, LIX1L, IGHVII-20-3, TNFRSF9, RPS18P1, DHRS7B, MKRN9P, CTB-159G17.3,
FKBP11, ACAP1, PCDH11X, RPS20P22, ZNF136, LRRC36, ISG20, CH17-60O17.11, IGHVII-44-2D, SHC1P2, RP11-1348G14.1, SPN, FLT3LG, MS4A7, IAPP, GCM1, AC013474.4, LYZL6, RP11-648O15.1, BPNT1, CTSW, RPL21P135, RP11-347J14.4, XCL2, TRAPPC5,
GZMA, SPACA7, SIT1, HCST, PLA2G2C, TRAC, NOTO, RP5-1174J21.1, SIRPG, FAM177A1, RP11-791G16.2, AC025750.5, ZNF101, XXBAC-BCX105G6.12, MTND4P30, RP11-34P1.1, AC010412.1, AC022405.1, AC092933.3, CD8B, CCL4, CD3G, CCL4L2, TTLL10, MTND4P24,
MTND6P4, MTND6P3, AC008759.1, LINC03042, C2orf80, NPM1P34, RPS18P13, MED11, RP11-606M12.1, IDO2, RP11-563H6.1, RP5-859M6.1, AC005176.2, AC108925.1, RP11-333E13.4, ACAN, RP11-40C6.2, FCRL6, MARCHF9, RP11-10G12.2, RP11-483G21.3, RP11-229P13.2, RP11-111F16.2, TMC1, IGHG3,
TM2D1, DUSP28, DNAJC5B, RBM23, IZUMO1, ZDHHC24, S1PR2, IMMP1L, RPL30P11, TSLIG1, HMGB1P39, SPIB, EIF1P3, AC092933.4, AL645728.1, ZNF7, KLK10, AC092066.6, GMEB1, RPS23P8, DERL3, NEK5, EOMES, MILR1, SFR1,
BTBD10P2, SPG21, NPAP1P3, GZMK, CD226, BPIFB5P, RP11-328L11.1, NDUFB4P8, RP11-12M9.3, MTCO1P15, CYRIB, MTND4P13, MYL10, PDILT, AC009967.3, AC068044.1, RP11-67P15.1, RPL7P2, RP5-1052M9.1, MTND4LP1, RP11-174N3.4, AC008065.1, TRMT10B, IFNG, SWSAP1,
AC006509.7, MTCO2P2, CHST12, HMGB1P22, RPL34P34, ARPIN, TSPAN10, DAPK2, PLA2G4C, RP3-499B10.3, ARMH2, HEATR9, ARL11, PPIAL4E, RPL35AP4, ZNF766, MAGEB10, BTBD7P1, RP13-198D9.4, AC110926.4, AC073551.1, AC111200.2, CYB561A3, TSSC2, AC145141.1,
SNX11, FBXO43, AL360294.1, INPP5B, GCNA, IGLC1, HSCB, VENTXP4, FTLP10, FANCD2OS, SPRYD4, TRBC2, CXCR3, FUT2BP, STMND1, PNLIPP1, APOBEC3A, ORAI2, AC019084.7, TMEM156, RPL32P14, PSMD9, CTA-276O3.4, P2RX7, CCR6,
LY6G5B, TRGC2, RP11-234N17.1, ZBTB8A, IGLC7, TBXA2R, CCL5, TPSAB1, RSPH10B2, PLA2G2D, RP11-277P12.6, TSLIG3C, ZBTB25, CLEC7A, RP4-675G8.3, PSPN, POFUT4, RPL7AP65, CYCSP45, GABPB2, CTD-2521M24.4, RP11-36C20.1, YWHAQP5, C3orf70, PCBD2,
FCRL2, PLCXD1, CD8A, SMAD2, TRAF3IP2, KCNK6, RPS20P14, KLRK1, FCAR, ZNF599, RP11-820K3.3, DPPA2P2, RP11-231P20.2, LAT2, PRAM1, CSF2RA, IGHG4, TERB2, AC010287.1, MPIG6B, YIPF4, RP11-692N5.2, MRLN, MAST1, PEX16,
RPL21P122, RP11-345J4.6, ING5, CDH18, POMT2, BTF3P14, CLEC4A, MORN3, OPA3, CXCL13, MRPS23, RP11-655G22.2, FAM153CP, NBR2, ITGA2B, AC007325.1, HSH2D, ANKRD54, CA5A, PRR27, RPL41P2, AMD1P4, TAS2R3, FAM131A, ELAVL1,
IGHGP, RP11-266I3.1, PMCHL1, EIF3EP2, ARHGAP42P5, NAP1L6P, CCL8, AC105339.1, DRC8, XCL1, SLC36A3, RPS29, TIMM8BP2, RP11-44D5.1, CYP4F30P, C9orf85, AP1M1, SMPD3, RP11-253E3.1, ARHGAP42P4, GNG4, RPL7P9, FAM197Y2, MTND2P12, ZNF789
